Organism: Homo sapiens
Source: Enrichr library Rummagene signatures
Set type: gene sets mined from supplementary tables of open-access papers
Resource: https://rummagene.com/

Labelled up (23):
ATP1B1 CDV3 CHMP4B CHMP4BP1 CLIC1 ETS1 ICAM1 LDAF1 LYN MRPS6 NFKBIE NINJ1 NOCT PFDN2 PHLDA2 PLK3 RAD23B RALY RANBP9 SDC4 SECTM1 TFG VDAC1

Gene set: PMC7553275-ppat.1008851.s008.xlsx-UP Ehec Genes overlap-Common To Jejunum And Colon
Study: PMC7553275
